# G protein-coupled glutamate receptor signaling pathway

Organism: Rattus norvegicus
Source: Gene Ontology annotations
Aspect: biological process
Evidence codes: IBA biological aspect of ancestor; IDA direct assay; IEA electronic annotation; IMP mutant phenotype; ISO sequence orthology; ISS sequence or structural similarity

A G protein-coupled receptor signaling pathway initiated by glutamate binding to its receptor on the surface of a target cell, and ending with the regulation of a downstream cellular process.

Genes annotated directly (14):
- Fyn (FYN proto-oncogene, Src family tyrosine kinase): involved in, IEA; ISO
- Grik3 (glutamate ionotropic receptor kainate type subunit 3): involved in, ISO
- Grm1 (glutamate metabotropic receptor 1): involved in, IBA
- Grm2 (glutamate metabotropic receptor 2): involved in, IBA; IEA; ISO
- Grm3 (glutamate metabotropic receptor 3): involved in, IBA; IEA; ISO
- Grm4 (glutamate metabotropic receptor 4): involved in, IBA; ISO
- Grm5 (glutamate metabotropic receptor 5): involved in, IMP PMID:1320017; ISS; IBA; IEA; 1 more
- Grm6 (glutamate metabotropic receptor 6): involved in, ISS; IBA; IEA; ISO
- Grm7 (glutamate metabotropic receptor 7): involved in, IBA
- Grm8 (glutamate metabotropic receptor 8): involved in, IBA
- Homer1 (homer scaffold protein 1): involved in, IDA PMID:9069287; IEA; IBA
- Homer2 (homer scaffold protein 2): involved in, IEA; IBA
- Homer3 (homer scaffold protein 3): involved in, IEA; IBA
- Trpm1 (transient receptor potential cation channel, subfamily M, member 1): involved in, ISS; IEA; ISO

Shown not to apply (1):
- Gnai2 (G protein subunit alpha i2): involved in, IDA PMID:11923410

Further genes annotated to more specific terms (1):
Lrrc15

Identifier: GO:0007216
Synonyms: G-protein coupled glutamate receptor signaling pathway; metabotropic glutamate receptor signaling pathway; metabotropic glutamate receptor signalling pathway
Parent terms: is a G protein-coupled receptor signaling pathway; is a glutamate receptor signaling pathway
Child terms with annotated genes: adenylate cyclase-inhibiting G protein-coupled glutamate receptor signaling pathway (9); phospholipase C-activating G protein-coupled glutamate receptor signaling pathway (3)
